Compound: fenbendazole
Species: Homo sapiens
Database: DSigDB
Evidence: ChEMBL activity

Targets (1):
- CYP1A2 (cytochrome P450 family 1 subfamily A member 2): AC50 794.33 nM
